Gene set: MP_DECREASED_URINE_CALCIUM_LEVEL
Species: Mus musculus
Database: MSigDB 2026.2.Mm, Mammalian Phenotype Ontology
Description: abnormally low amounts of calcium in the urine
Exact source: MP:0002986

Members (10):
- Akr1b1 (aldo-keto reductase family 1 member B)
- Atp6v1b1 (ATPase, H+ transporting, lysosomal V1 subunit B1)
- Casr (calcium-sensing receptor)
- Gpr4 (G protein-coupled receptor 4)
- Kcnj10 (potassium inwardly-rectifying channel, subfamily J, member 10)
- Phex (phosphate regulating endopeptidase homolog, X-linked)
- Slc12a3 (solute carrier family 12, member 3)
- Slc4a11 (solute carrier family 4, sodium bicarbonate transporter-like, member 11)
- Stk39 (serine/threonine kinase 39)
- Tfap2b (transcription factor AP-2 beta)
